# absent skin pigmentation

Organism: Mus musculus (genes given as human orthologs)
Source: Harmonizome dataset MPO Gene-Phenotype Associations
Set type: phenotype
Association: gene-phenotype associations from phenotyping studies of knockout mice
Measurement: association by various assays depending on phenotype

Lack of skin pigmentation (coloring). (Human Phenotype Ontology, HP_0200098)

Genes (7):
KIT, KITLG, MITF, PAX3, PTPN6, SPAG9, TYR

Link: http://www.informatics.jax.org/searches/Phat.cgi?id=MP:0001189
